Organism: Homo sapiens
Source: Gene Ontology annotations
Aspect: cellular component
Evidence codes: IBA biological aspect of ancestor; IDA direct assay; IEA electronic annotation

Genes annotated directly (4):
- ITPR1 (inositol 1,4,5-trisphosphate receptor type 1): part of, IDA PMID:28598420
- LAT (linker for activation of T cells): is active in, IDA PMID:33080222 | part of, IBA
- LCP2 (lymphocyte cytosolic protein 2): part of, IDA PMID:20551903; IBA
- TESPA1 (thymocyte expressed, positive selection associated 1): part of, IEA

GO term: TCR signalosome
A multi-protein complex containing at least the T-cell receptor complex and the LAT (linker for activation of T cells) scaffold protein. Also contains a variety of signaling proteins including co-receptors, kinases, phosphatases and adaptors such as CD8. Connects events on the plasma membrane to distal signaling cascades to ultimately modulate T cell biology.
Identifier: GO:0036398
Synonyms: LAT signalosome; linker for activation of T cells signalosome
Parent terms: is a protein-containing complex
